STAT5B (signal transducer and activator of transcription 5B)
Homo sapiens, ChEA3 tissue library, endocrine glands

Content: genes co-expressed with the factor in samples of this tissue

Co-expressed genes (300):
VEGFD, NXPH1, AXIN2, DACT2, KCNK2, STAT5A, ARHGEF40, PKD2, DDR2, MFSD6, HGF, RP5-837I24.1, HTR2B, MAP3K5, ASPDH, ANKS1A, H6PD, SLCO2B1, CD14, KLHL4, SREBF1, KCNQ1, TBC1D4, FAM177B, GAL3ST2,
CTDSP2, ABCA8, ASAP3, COBLL1, SCD5, BMPR2, SLED1, FTOP1, ALAD, MS4A14, CBLN4, C1R, ADAMTSL2, ADRA2B, SH3RF3, COQ8A, HOXB6, CSDC2, SELENOP, LUM, CREBL2, A2M, DENND2B, C3, AC007559.1,
GPAM, ABLIM1, PDZRN3, VSIG8, PBX2P1, FYCO1, RCOR2, KB-1183D5.16, MSNP1, RP4-559A3.7, MGP, RP11-112J1.3, SLAMF1, RP11-219A15.1, TLR8, ABHD17AP4, FAM135B, USP35, RP11-206F17.2, C1orf21, PHACTR2, RANBP3L, FHL5, HSPG2, PDGFD,
PDGFRB, RSL24D1P1, PAICSP4, AC097533.1, EDNRB, VPS39, STAB1, PPP1R14BP2, VWA8, AVPR1A, GASK1B, PLSCR4, C1S, TTC7A, SLC40A1, BAHCC1, PTPRS, C7, TPD52L1, ABCF3, TFEC, CATSPERE, GIPC3, STEAP4, PDGFRA,
TBC1D9B, SPATA20, FBXO21, DLG5, ABCC3, ARAP1, FAM53B, SLC35F5, TMEM200C, AEBP1, ADGRV1, EPS15, PCDHGB7, JADE2, JAM3, PDE2A, C1RL, GOLM1, TBX3, AOX1, ADAMTS2, ARHGAP21, PLPP1, ITPR2, ZNF219,
ACSBG2, TNS1, EMILIN1, AADAC, RP11-835E18.4, MC5R, SNTB1, PDK2, EPHX1, KNDC1, C1QTNF1, HLF, C2CD2, CYB561A3, LLGL1, FBLN5, MYO7A, PHKA1P1, LAMC3, TLR1, ARGFX, ADGRF5P1, DAG1, TNS2, LRP1,
ZER1, MINAR1, RP4-665N4.4, FAM43B, ITGAM, PGR, TLR4, HS6ST1, CNR1, TMEM170B, CSF1R, DPYSL2, APOE, ZCCHC14, DLG2, WDR87, IL1R1, SHC3, MERTK, PHYHIP, PIP4K2B, HSPB7, MVB12B, GRAMD4, ACOX1,
FERMT1, GASK1A, NOTCH1, PCDHB14, CTSF, RNASEL, ILF2P1, DISP1, FOSL2, HEYL, MRC1, ADD1, DCN, SLC38A10, HLA-W, ANTXR1, VTN, CTB-133G6.1, AVPR2, IL10RA, MANBA, PLXND1, CAMK1, USP19, TIMP4,
RALGDS, NADK, MXD4, TNS3, PPP6R2, ZC3H4, GPER1, PIK3R2, VSTM2L, MAOB, CTD-3105H18.16, SERINC5, KLHL22, THRA, NEURL1B, MBNL3, KIF26A, TAOK2, NUMA1, PIK3IP1, LRRC32, CD163, TGFBR2, BABAM2, GAREM1,
MMRN2, RAPGEF4, SMARCD2, SHISA8, AGO1, HOXA10, RNF126P1, PNRC1, ZNRF3, PPP1R3G, SPPL2B, C4B, ATP10A, ZMYM2, PDXK, RAB11FIP3, ADORA3, ITGA8, FPR3, MRTFB, GIMAP6, LRRC8C, PCMTD2, PREX1, CCDC85C,
SNX33, KLHL2P1, PLXNB3, RTN4RL1, PIK3AP1, CD93, COL4A4, TMEM248, PRKCA, RAB31, RORA, NDRG4, ATRN, NLK, PDCD5P1, ZNF41, DNAAF9, TIMP3, COL18A1, LAMB2, SLIT2, FGR, BATF2, PCDH12, CERK,
ADGRF5, AUH, PLA2G12AP1, TMOD1, SEC14L1, AGFG2, MAPK14, RHOT1, HCLS1, C11orf96, KCNJ8, IQSEC1, ETV6, SLC5A9, SSTR5, GNPTAB, ITIH4, ZNF704, SETP5, ZMYM3, VEPH1, SAMHD1, KLF14, ENOX2, AMIGO1
